Gene list: enteroendocrine cell differentiation (GO:0035883)
Species: Drosophila melanogaster
Database: FlyEnrichr library GO Biological Process GeneRIF Predicted zscore
Set type: genes predicted for the term from their co-expression with genes already linked to it

Genes (9):
mop, vimar, Ge-1, Polr2A, pds5, trr, mei-41, Dcr-1, cnk
